Relations of Homo sapiens HIPK2 in curated interaction databases, through Pathway Commons

HIPK2 interacts with AATF (BioGRID) [PMID 25210797]; ABL1 (BioGRID) [PMID 25944899]; ACTBL2 (IntAct/BioGRID) [PMID 28514442, 33961781]; AR (BioGRID) [PMID 35785414]; ATF2 (BIND) [PMID 15546613]; AXIN1 (BioGRID) [PMID 19731416, 21057547, 23826318]; BTRC (BioGRID/HPRD) [PMID 18765672]; CBX3 (BioGRID) [PMID 25151962]; CBX4 (BioGRID) [PMID 21145359]; CFAP418 (IntAct) [PMID 36233334]; CHMP4B (IntAct/BioGRID/HPRD) [PMID 16730941]; CREBBP (BioGRID/HPRD) [PMID 11740489]; CTBP1 (BioGRID) [PMID 36688959]; CTBP2 (BioGRID) [PMID 30585266]; CUL1 (BioGRID/HPRD) [PMID 18765672]; CXCL1 (BioGRID) [PMID 15896780]; DAXX (BioGRID/HPRD) [PMID 14678985, 19465479, 23536002]; DAZAP2 (BioGRID) [PMID 33591310]; DCAF4 (BioGRID) [PMID 30945288]; DCAF7 (IntAct/BioGRID) [PMID 20940704, 27307198, 33961781]; DDX39B (BIND/IntAct/HPRD) [PMID 14667819]; DISC1 (IntAct) [PMID 31413325]; DVL3 (BioGRID) [PMID 28455968]; DYRK1A (IntAct/BioGRID) [PMID 20940704]; DYRK1B (IntAct/BioGRID) [PMID 20940704].
HIPK2 interacts with E2F1 (BIND) [PMID 11799067]; E2F4 (BIND) [PMID 11799067, 15525513, 15782160]; EP300 (IntAct/BioGRID) [PMID 16917507, 29170424]; ERG (IntAct/BioGRID) [PMID 35140242]; FBXO3 (BioGRID) [PMID 18809579]; FBXW7 (BioGRID/HPRD) [PMID 18765672]; FHL2 (BioGRID/HPRD) [PMID 16343438, 33961781]; FHL3 (BioGRID) [PMID 33961781]; FLI1 (BIND) [PMID 15735734]; GCM1 (BIND) [PMID 15864327]; H2BC21 (BioGRID) [PMID 22658722]; HEXIM1 (BioGRID) [PMID 36736316]; HMGA1 (IntAct/HPRD) [PMID 11593421, 17960875]; HNRNPH1 (BioGRID) [PMID 26760575]; HNRNPL (BioGRID) [PMID 28611215]; HSPA1A (BioGRID) [PMID 27787517]; HSPA1B (BioGRID) [PMID 27787517]; HSPA7 (BioGRID) [PMID 27787517]; JUN (BIND) [PMID 15546613]; KAT2B (HPRD) [PMID 16917507]; KMT2A (BIND) [PMID 15960974]; KNL1 (BioGRID) [PMID 36736316]; LZTS2 (IntAct/BioGRID) [PMID 28514442, 33961781]; MAP3K1 (IntAct/BioGRID) [PMID 20940704]; MAP3K7 (IntAct/DIP/BioGRID/HPRD) [PMID 15082531, 23565059].
HIPK2 interacts with MBP (BIND/BioGRID) [PMID 11120354, 15897882]; MDM2 (IntAct/BioGRID/HPRD) [PMID 16212962, 17349959, 23826318]; MDM4 (BioGRID) [PMID 25961923]; MECP2 (IntAct/BioGRID) [PMID 19820693]; MEF2C (IntAct/DIP) [PMID 23565059]; MKNK1 (BioGRID) [PMID 21988832]; MYB (IntAct/BioGRID/HPRD) [PMID 15082531, 16055500]; MYBL1 (BioGRID) [PMID 16055500]; MYBL2 (BioGRID) [PMID 16055500]; NGFR (BioGRID) [PMID 18378044]; NKX2-1 (BioGRID/HPRD) [PMID 11438542]; NKX2-5 (HPRD) [PMID 9748262]; NKX3-1 (HPRD) [PMID 10559189]; NLK (BioGRID/HPRD) [PMID 15082531]; NTRK1 (BioGRID) [PMID 18378044]; PARP1 (BioGRID) [PMID 27787517]; PAX6 (BioGRID/HPRD) [PMID 16407227]; PIN1 (BioGRID) [PMID 24270405]; PML (BioGRID) [PMID 19015637, 20188669, 21145359, 21192925]; POLR2A (BIND) [PMID 15899964]; PTCH1 (HPRD) [PMID 12874272]; RANBP9 (BIND/BioGRID/HPRD) [PMID 12220523]; RBL2 (BIND) [PMID 15525513]; RGMA (IntAct/BioGRID) [PMID 26496610]; RUNX1 (IntAct/BioGRID/HPRD) [PMID 16917507].
HIPK2 interacts with SENP1 (BioGRID) [PMID 16253240]; SENP2 (BioGRID) [PMID 15958389]; SETX (IntAct/BioGRID) [PMID 24244371]; SIAH1 (BioGRID) [PMID 18536714, 19043406, 19250734, 23503458, 33591310]; SIAH1P1 (BioGRID) [PMID 19642869]; SIAH2 (BioGRID) [PMID 19043406, 25313037]; SIM2 (BIND) [PMID 11782478]; SIRT1 (BioGRID) [PMID 26113041]; SKI (BioGRID/HPRD) [PMID 12874272]; SLC26A1 (HPRD) [PMID 14667819]; SMAD1 (BioGRID/HPRD) [PMID 12874272]; SMAD2 (BioGRID/HPRD) [PMID 12874272]; SMAD3 (BioGRID) [PMID 12874272]; SP100 (BioGRID/HPRD) [PMID 14647468]; SPG11 (IntAct); SPOP (BioGRID) [PMID 31911863, 34133717]; STUB1 (BioGRID) [PMID 27787517]; SUMO1 (BIND/IntAct/BioGRID/HPRD) [PMID 14609633, 15896780, 21145359]; SUMO2 (BioGRID) [PMID 21145359]; SUMO3 (BioGRID) [PMID 21145359]; SUZ12 (BIND) [PMID 15225548]; TAF1 (BIND) [PMID 15899964]; TCF4 (BIND) [PMID 15897882]; TLE1 (IntAct) [PMID 15896780]; TP53 (BIND/IntAct/BioGRID/HPRD) [PMID 11532197, 11740489, 11925430, 15896780, 16212962, 16343438 and 6 more].
HIPK2 interacts with TP53INP1 (BioGRID/HPRD) [PMID 12851404]; TP63 (IntAct/BioGRID/HPRD) [PMID 11925430, 21602882]; TP73 (BioGRID/HPRD) [PMID 11925430]; TRADD (BioGRID/HPRD) [PMID 11032752]; TRAF2 (BioGRID) [PMID 36030658]; TRIM25 (BioGRID) [PMID 29117863]; UBE2I (BIND/IntAct/BioGRID/HPRD) [PMID 10535925, 14609633, 15896780, 15958389, 19549727, 20936779]; VIRMA (BioGRID) [PMID 29507755]; WSB1 (IntAct/BioGRID) [PMID 18093972]; XAF1 (BioGRID) [PMID 25313037]; ZBTB4 (BioGRID) [PMID 19448668]; ZMYM2 (BioGRID) [PMID 32891193]; ZYX (BioGRID) [PMID 21248071].
HIPK2 is in a complex with AXIN1 (CORUM) [PMID 15526030, 17210684]; DAXX (CORUM) [PMID 17210684]; EP300 (CORUM) [PMID 16917507]; FHL2 (CORUM) [PMID 16343438]; HDAC1 (CORUM) [PMID 10559189]; NKX3-1 (CORUM) [PMID 10559189]; RBBP4 (CORUM) [PMID 10559189]; RUNX1 (CORUM) [PMID 16917507]; SIN3A (CORUM) [PMID 10559189]; TLE1 (CORUM) [PMID 10559189]; TP53 (CORUM) [PMID 15526030, 16343438, 17210684].